Gene set: RNA-directed RNA polymerase complex (GO:0031379)
Species: Caenorhabditis elegans
Database: WormEnrichr library GO Cellular Component GeneRIF Predicted zscore
Set type: genes predicted for the term from their co-expression with genes already linked to it

Genes (200):
mut-7, F25G6.9, hpo-27, fln-1, egg-2, T07C4.3, polq-1, mlst-8, hcp-2, tat-3, pgl-2, slmp-1, smc-4, K09D9.12, apc-17, plk-3, prg-1, nefr-1, Y54G11A.1, memi-1, ints-1, cdc-48.2, R06F6.8, D1044.6, F26F2.7,
hsp-90, htp-3, zim-3, fbxa-122, Y82E9BR.2, ubr-1, imph-1, ints-2, cin-4, rde-1, puf-8, him-1, C17H12.2, K11H3.8, F45F2.10, ppw-1, morc-1, C16A11.3, R119.1, F44E7.4, pold-1, him-6, dna-2, heri-1, ZK688.5,
smgl-1, cye-1, cbd-1, met-2, rmh-1, wago-1, Y53C10A.1, B0250.7, Y53F4B.9, usp-4, parp-1, vps-8, glh-2, bath-19, xpd-1, chs-1, msh-6, Y37H2A.18, sart-3, Y59A8B.21, T19B4.5, csr-1, Y65A5A.2, ecps-1, rad-54.L,
rpn-2, rtel-1, gfat-2, C09D4.4, Y56A3A.16, clk-2, btf-1, nos-1, npp-9, lrg-1, psme-4, Y57A10A.31, cul-3, rga-3, adpr-1, gla-3, K05C4.4, ddx-19, npp-15, cyp-31A2, herd-1, hum-2, rme-2, ect-2, T26A5.2,
bltp-2, Y41D4B.4, Y57A10A.1, mel-28, sdha-2, ztf-20, fbxa-197, vps-13A, duo-3, dcaf-1, gld-1, gsox-1, pid-5, bath-12, ego-1, klp-19, let-716, hpo-40, spd-5, K06B9.4, K11H3.4, prde-1, eel-1, parg-1, znfx-1,
C28H8.3, mip-1, pole-1, R10H10.7, apc-1, lotr-1, H05L14.2, mip-2, dhc-1, uba-2, ptc-1, smc-6, Y35H6.3, Y48G1BL.5, rod-1, T23H2.3, zyg-9, bath-11, npp-12, C27F2.7, mars-1, msh-5, npp-6, rpl-11.1, wago-4,
npp-14, C16A11.5, M116.5, Y102A5C.5, dgk-4, C30G12.6, rrf-3, hrde-1, C18H2.2, ife-3, mre-11, duo-1, Y53C12A.11, atl-1, nmy-2, cyk-3, T14B4.1, F54E12.2, ythc-2, sep-1, npp-21, tbcd-1, egl-45, K12D12.5, C14B1.7,
Y54E10A.11, aspm-1, mut-14, Y57A10A.4, prg-2, fbxa-212, C16A11.4, tpp-2, R05D3.12, acly-2, catp-6, par-4, ced-3, ocrl-1, wrn-1, Y43F11A.6, hcp-1, rev-3, coh-4, ppw-2, glp-1, msh-2, Y37H2A.7, F54D10.4, vha-7
